Organism: Homo sapiens
Source: Harmonizome dataset PFOCR Pathway Figure Associations 2023
Set type: pathway

Genes (7):
C3, CDK4, MBP, NTS, PTEN, SOX10, SP1

Gene list: PMC2939308__F1
Activation of PPARG and PTEN Cascade Participates in Lovastatin-mediated Accelerated Differentiation of Oligodendrocyte Progenitor Cells (Pathway Figure Optical Character Recognition, )
Study: PMC2939308
Link: https://pfocr.wikipathways.org/figures/PMC2939308__F1.html
